Organism: Bos taurus
Source: Gene Ontology annotations
Aspect: molecular function
Evidence codes: IEA electronic annotation; ISS sequence or structural similarity

Genes annotated directly (2):
- GLTP: enables, ISS
- PLEKHA8 (pleckstrin homology domain containing A8): enables, ISS; IEA

GO term: glycolipid transfer activity
Removes a glycolipid from a membrane or a monolayer lipid particle, transports it through the aqueous phase while protected in a hydrophobic pocket, and brings it to an acceptor membrane or lipid particle. A glycolipid is a compound usually containing 1-4 linked monosaccharide residues joined by a glycosyl linkage to a lipid.
Identifier: GO:0017089
Synonyms: glycolipid carrier activity
Parent terms: is a lipid transfer activity
Child terms with annotated genes: cerebroside transfer activity (1)
